GO term: FAD transmembrane transporter activity
Species: Mus musculus
Database: Gene Ontology annotations
Description: Enables the directed movement of flavin-adenine dinucleotide (FAD) from one side of a membrane to the other. FAD forms the coenzyme of the prosthetic group of various flavoprotein oxidoreductase enzymes, in which it functions as an electron acceptor by being reversibly converted to its reduced form.
Identifier: GO:0015230
Synonyms: flavin adenine dinucleotide transmembrane transporter activity; flavin-adenine dinucleotide transmembrane transporter activity
Parent terms: is a nucleotide transmembrane transporter activity
Aspect: molecular function
Evidence codes: IBA biological aspect of ancestor; IEA electronic annotation; IMP mutant phenotype; ISO sequence orthology; ISS sequence or structural similarity

Genes annotated directly (2):
- Slc25a17 (solute carrier family 25 (mitochondrial carrier, peroxisomal membrane protein), member 17): enables, ISS; IBA; IEA; ISO
- Slc25a32 (solute carrier family 25, member 32): enables, IMP PMID:35727412; IBA; IEA; ISO
